Organism: Homo sapiens
Source: Probes & Drugs

Targets (10):
- ALDH1A1 (aldehyde dehydrogenase 1 family member A1): biochemical pActivity 4.35
- CYP3A4 (cytochrome P450 family 3 subfamily A member 4): biochemical pActivity 4.8
- PMP22 (peripheral myelin protein 22): biochemical pActivity 4.07
- HTR1A (5-hydroxytryptamine receptor 1A): antagonist; biochemical pActivity 8.4
- KMT2A (lysine methyltransferase 2A): biochemical pActivity 4.7
- LEF: biochemical pActivity 4.9
- CHRM1 (cholinergic receptor muscarinic 1): biochemical pActivity 4.6
- CYP2D6 (cytochrome P450 family 2 subfamily D member 6 (gene/pseudogene)): biochemical pActivity 5.0
- BLM (BLM RecQ like helicase): biochemical pActivity 7.15
- MEN1 (menin 1): biochemical pActivity 4.7

Compound: p-MPPF
